GO term: regulation of fatty acid oxidation
Species: Macaca mulatta
Database: Gene Ontology annotations
Description: Any process that modulates the frequency, rate or extent of fatty acid oxidation.
Identifier: GO:0046320
Parent terms: is a regulation of fatty acid metabolic process
Regulates: regulates fatty acid oxidation
Child terms with annotated genes: regulation of fatty acid beta-oxidation (12); positive regulation of fatty acid oxidation (9); negative regulation of fatty acid oxidation (8)
Aspect: biological process
Evidence codes: IEA electronic annotation

Genes annotated directly: involved in, IEA (4):
- FABP3 (fatty acid binding protein 3)
- MLYCD (malonyl-CoA decarboxylase)
- OSGIN1 (oxidative stress induced growth inhibitor 1)
- PDK4 (pyruvate dehydrogenase kinase 4)

Further genes annotated to more specific terms (19):
GDF15, ETFBKMT, TYSND1, IRS2, PLIN5, SIRT4, ABCD2, KLHL25, APPL2, LONP2, ACADVL, SOX9, ABCD1, ACACB, ABCB11, AKT1, AKT2, IRS1, PPARA
